microRNA set: chr12 53991738 54034045
Species: Homo sapiens
Database: miEAA, miRBase Cluster precursor

microRNAs (2):
hsa-mir-196a-2, hsa-mir-615
